Organism: Homo sapiens
Source: miRecords validated targets

Validated targets (9):
- BCL2 (BCL2 apoptosis regulator): PMID 20204284
- CDKN1B (cyclin dependent kinase inhibitor 1B): PMID 19273599
- CDX2 (caudal type homeobox 2): PMID 19585654
- ESR1 (estrogen receptor 1): PMID 19684618
- GATA6 (GATA binding protein 6): PMID 19585654
- HOXA11 (homeobox A11): PMID 16489342
- NLK (nemo like kinase): PMID 19585654
- PLAG1 (PLAG1 zinc finger): PMID 19692702
- TAF6L (TATA-box binding protein associated factor 6 like): PMID 18728182

microRNA: hsa-miR-181a
